Epithelial cell, Bone marrow
Mus musculus, CellMarker 2.0

Cell Ontology: CL:0000066
Papers: No Evidence for Erythro-Myeloid Progenitor-Derived Vascular Endothelial Cells in Multiple Organs. Circulation research 2020 (PMID 32791884)
Tissue: Bone marrow
Condition: normal

Marker genes (2):
- Kdr (kinase insert domain protein receptor): reported as VEGFR2; experiment (PMID 32791884)
- Pecam1 (platelet/endothelial cell adhesion molecule 1): experiment (PMID 32791884)
